Organism: Mus musculus
Source: PathWhiz, Enrichment Map gene sets
Note: members projected from human orthologs

Genes (8):
- Gnaq (guanine nucleotide binding protein, alpha q polypeptide)
- Gnb1 (guanine nucleotide binding protein (G protein), beta 1)
- Gng2 (guanine nucleotide binding protein (G protein), gamma 2)
- Hrh1 (histamine receptor H1)
- Itpr1 (inositol 1,4,5-trisphosphate receptor 1)
- Nfkb1 (nuclear factor of kappa light polypeptide gene enhancer in B cells 1, p105)
- Plcb1 (phospholipase C, beta 1)
- Prkcb (protein kinase C, beta)

Pathway: Isothipendyl H1-Antihistamine Action
Identifier: PW060659
